Organism: Rattus norvegicus
Source: PTMsigDB
Category: disease-associated sites curated by PhosphoSitePlus

Proteins with sites that go up (4):
- Cacna1c (calcium voltage-gated channel subunit alpha1 C): T1603 up; PMID 32290730
- Gata4 (GATA binding protein 4): S105 up; S261 up; PMID 22227582
- Gja1 (gap junction protein, alpha 1): S368 up; S279 up; S282 up; S262 up; PMID 34931018, 23922949
- Prkaa1 (protein kinase AMP-activated catalytic subunit alpha 1): T183 up; PMID 20497424

Proteins with sites that go down (3):
- Pln (phospholamban): S16 down; PMID 33624728
- Tp53 (tumor protein p53): K380-ac down; K371-ac down
- XP_008773743: S3897 down; S3986 down

Signature: hypertrophic cardiomyopathy
